GO term: protein adenylylation
Species: Macaca mulatta
Database: Gene Ontology annotations
Description: The addition of an adenylyl group (adenosine 5'-monophosphate; AMP) to a protein amino acid.
Identifier: GO:0018117
Synonyms: protein adenylation; protein amino acid adenylylation; protein AMPylation
Parent terms: is a protein nucleotidylation
Aspect: biological process
Evidence codes: IBA biological aspect of ancestor

Genes annotated directly (1):
- FICD (FIC domain protein adenylyltransferase): involved in, IBA
